NCBP2 HepG2
Homo sapiens, ENCODE eCLIP, as collected in the RBP Gene Set Collection v1.0

Content: genes whose RNA carries reproducible eCLIP peaks of the protein in the named cell line

Bound RNAs (2489):
AASDHPPT, AATF, ABCA1, ABCB6, ABCC10, ABCC3, ABCD3, ABCD4, ABCG5, ABHD16A, ABHD18, ABI1, ABI2, ABL2, ACAA1, ACAA2, ACADM, ACADSB, ACAP3, ACBD4, ACD, ACLY, ACOX2, ACP6, ACSM3,
ACTN1, ACTN4, ADAM10, ADAM17, ADAR, ADARB1, ADAT1, ADAT2, ADD1, ADIPOR2, ADK, ADNP2, ADSL, ADSS1, ADSS2, AEBP2, AEN, AFDN, AFDN-DT, AFF1, AFF4, AFG3L1P, AFMID, AGAP3, AGBL3,
AGFG1, AGFG2, AGO1, AGPAT3, AGPS, AGRN, AGTRAP, AHCTF1, AHR, AHSA2P, AIFM2, AIMP1, AJM1, AJUBA, AK3, AK4, AK6, AKAP1, AKAP11, AKAP13, AKAP8, AKAP9, AKIP1, AKIRIN1, AKT1,
AKT1S1, AKT2, ALDH3A2, ALG5, ALKBH1, ALOX12P2, AMBRA1, AMDHD2, AMN, AMPD2, AMZ2, ANAPC10, ANAPC16, ANAPC5, ANAPC7, ANGPTL8, ANKMY1, ANKRD11, ANKRD17, ANKRD26, ANKRD28, ANKRD46, ANKS1A, ANKS3, ANO9,
ANP32A, ANPEP, ANTKMT, ANTXR1, ANXA4, AOPEP, AP1G2, AP3D1, AP4S1, AP5Z1, API5, APOC3, APOL2, APTR, ARAP1, ARF1, ARF3, ARFIP1, ARFRP1, ARGLU1, ARHGAP11B, ARHGAP12, ARHGAP29, ARHGAP5, ARHGEF10L,
ARHGEF25, ARHGEF28, ARHGEF7, ARID1A, ARID3A, ARID4A, ARID4B, ARID5B, ARIH1, ARL14EP, ARL4D, ARL6IP4, ARL8B, ARMCX3, ARMH3, ARMH4, ARNT, ARPC5, ARPP19, ARRB1, ARRDC1, ARV1, ARVCF, ASAP1, ASAP2,
ASB1, ASB16-AS1, ASB3, ASF1B, ASGR1, ASH1L, ASH2L, ASL, ASMER1, ASMTL, ASPH, ASPSCR1, ASRGL1, ASXL1, ATAD1, ATAD2, ATF2, ATF6B, ATF7IP2, ATG16L2, ATG2A, ATG4B, ATG5, ATL2, ATN1,
ATOSA, ATP11A, ATP6V0A1, ATP6V1C1, ATP9B, ATR, ATXN1, ATXN1L, ATXN2, ATXN3, AURKB, AZIN2, B3GALNT2, B3GNT2, B4GALNT4, B4GALT5, BAIAP2, BAIAP2L1, BAP1, BAX, BAZ1A, BBX, BCAR1, BCL2L1, BCL2L12,
BCL2L2, BCL2L2-PABPN1, BCS1L, BDH1, BECN1, BET1L, BFAR, BICD1, BICRAL, BIRC2, BISPR, BLACAT1, BLCAP, BLOC1S5, BLOC1S5-TXNDC5, BMP4, BMPR1A, BMS1P4, BMS1P4-AGAP5, BPIFB2, BPTF, BRAP, BRCA1, BRD2, BRD4,
BRIP1, BRMS1L, BRPF3, BTBD3, BTRC, BUB1, BUB3, C10orf95-AS1, C12orf57, C12orf76, C14orf119, C16orf95, C18orf21, C19orf25, C19orf48P, C1GALT1, C1orf35, C1orf50, C1orf52, C1QTNF1-AS1, C1RL, C22orf39, C2orf42, C2orf68, C5orf24,
C6orf136, C8orf44, C8orf44-SGK3, C9orf85, CAB39, CABLES2, CACNA2D4, CACNB4, CADM1, CALCOCO1, CALM2, CAMKMT, CAMTA1, CAP2, CAPN15, CAPN7, CAPRIN2, CAPZB, CASC19, CASD1, CASKIN2, CASP3, CASP8, CASP8AP2, CAST,
CBFA2T2, CBLB, CBX4, CBY1, CC2D1B, CCAR1, CCDC117, CCDC138, CCDC14, CCDC144NL, CCDC183, CCDC25, CCDC71, CCDC82, CCDC88A, CCDC91, CCDC93, CCL20, CCNB1IP1, CCND1, CCNG2, CCNL1, CCNL2, CCNT2, CCNY,
CCNYL1, CCSER2, CCT6A2P, CCT6A3P, CDC14B, CDC16, CDC25A, CDC25C, CDC42BPA, CDC42SE2, CDCA2, CDHR2, CDHR3, CDIN1, CDK19, CDK5RAP1, CDK5RAP2, CDK5RAP3, CDK8, CDKL5, CDKN1A, CDKN2AIP, CDS2, CDYL, CEACAM16-AS1,
CEBPA, CEBPB, CELF1, CEMIP2, CENATAC, CENPE, CENPI, CENPM, CENPO, CENPU, CENPX, CEP152, CEP164, CEP170, CEP170B, CEP192, CEP250, CEP350, CEP68, CEP76, CEP95, CEPT1, CERS2, CES2, CHAF1A,
CHASERR, CHCHD3, CHCHD7, CHD1L, CHD4, CHD8, CHD9, CHEK1, CHIC2, CHKA, CHKB, CHKB-CPT1B, CHLSN, CHMP3, CHMP4A, CHMP7, CHST15, CIAO3, CIC, CIRBP, CISD3, CITED2, CIZ1, CKAP5, CKLF,
CKLF-CMTM1, CLASP1, CLASRP, CLCN6, CLDN12, CLEC16A, CLHC1, CLINT1, CLK1, CLK2, CLK3, CLK4, CLPX, CLUH, CLYBL, CMIP, CMSS1, CMTR2, CNBP, CNKSR3, CNNM4, CNOT1, CNOT3, CNOT8, CNOT9,
CNTROB, COA1, COA5, COCH, COG4, COG6, COG8, COL18A1, COL27A1, COL9A3, COMMD10, COMMD4, COMMD5, COPB1, COPS8-DT, COQ5, COQ6, CORO7-PAM16, COX10-DT, COX11, COX18, COX19, CPEB4, CPNE1, CPQ,
CREB1, CREBZF, CRIPT, CRK, CRLF3, CRLS1, CROCCP2, CROCCP3, CRTC1, CRTC2, CRYZL2P, CRYZL2P-SEC16B, CSDE1, CSE1L, CSK, CSKMT, CSNK1D, CSNK1E, CSNK1G2, CSNK2A1, CSRNP2, CSTF1, CSTF3, CTBP1, CTCF,
CTDSP1, CTDSPL2, CTIF, CTNNA1, CTNNB1, CTNND1, CTTN, CUL1, CUL3, CWF19L1, CXADR, CYBA, CYCS, CYP4F12, CYP4F3, CYREN, CYTH1, CYTH2, CZIB, D2HGDH, DAAM1, DANCR, DAPK1, DARS1-AS1, DAZAP1,
DBF4B, DBNL, DBR1, DBT, DCAF1, DCAF10, DCAF13, DCAF16, DCAF5, DCAF6, DCAKD, DCP1B, DCTD, DCTN5, DCUN1D1, DCUN1D2, DCUN1D3, DDI2, DDX1, DDX17, DDX19B, DDX42, DDX46, DDX55, DDX6,
DECR2, DEK, DENND1A, DENND4A, DENND4B, DEPDC1B, DEPDC5, DEXI, DFFA, DGCR2, DGCR8, DHDDS, DHODH, DHRS3, DHRS4, DHRS4-AS1, DHRS7B, DHX16, DHX33, DHX35, DHX36, DHX8, DIAPH2, DICER1, DICER1-AS1,
DIDO1, DIS3L2, DLAT, DLC1, DLEU1, DLEU2, DLG1, DLGAP4, DMAP1, DMTF1, DMXL1, DNAAF9, DNAJA3, DNAJB1, DNAJB2, DNAJB4, DNAJB9, DNAJC10, DNAJC16, DNAJC22, DNAJC24, DNAJC9, DNM1L, DOCK1, DOCK4,
DOCK5, DOP1A, DORIP1, DOT1L, DPH1, DPH5-DT, DPM1, DPY19L3, DPY19L4, DPY30, DRAM2, DRC8, DRG2, DSN1, DTD2, DTNBP1, DUSP12, DUSP22, DUSP6, DUT, DVL3, DXO, DYNC1LI2, DYNC2I2, DYNLL2,
DYNLT2, DYRK1A, DZIP1, E2F1, E2F3, E2F5, E4F1, EBNA1BP2, ECE1, ECHDC2, EDEM1, EDEM3, EED, EEF1A1, EEF1AKMT2, EEF1B2, EEF1D, EEF1E1, EEF1E1-BLOC1S5, EFNA1, EHBP1, EIF2AK1, EIF2AK3, EIF2B5, EIF4A1,
EIF4ENIF1, EIF4G3, EIF6, EIPR1, ELL, ELL2, ELMOD3, ELOA-AS1, ELOVL2, ELOVL6, EME2, EMILIN2, EML6, ENC1, ENOSF1, ENTPD1-AS1, ENY2, EPB41L2, EPB41L5, EPC2, EPHA2, EPM2AIP1, EPS8, EPS8L3, ERCC2,
ERF, ERI1, ERI2, ERI3, ERO1A, ERRFI1, ERV3-1, ESPL1, ESRP2, ESRRA, ETF1, ETNK1, EVI5, EXO1, EXOC2, EXOC6, EXOC7, EXOSC2, EXOSC4, EXOSC9, EXT1, EZH2, F7, FAF2, FAHD2A,
FAM107B, FAM120C, FAM133B, FAM168B, FAM169A, FAM20A, FAM20C, FAM219B, FAM3A, FAM3C, FAM66D, FAM76B, FAM91A1, FAN1, FANCA, FANCL, FARP2, FARS2, FASTK, FASTKD1, FASTKD4, FASTKD5, FBH1, FBRS, FBXL19,
FBXL20, FBXL4, FBXL5, FBXL6, FBXO22, FBXO30, FBXO31, FBXO38, FBXO44, FBXW4, FCGRT, FEM1C, FGFR1OP2, FGFR3, FGFR4, FHIP2B, FHOD1, FILIP1L, FIRRE, FKBP2, FKBP5, FLOT1, FLOT2, FLVCR1, FLVCR2,
FMNL2, FMO5, FMR1, FNBP1, FNBP1L, FNDC3B, FNIP1, FOSL1, FOSL2, FOXA3, FOXJ3, FOXN2, FOXN3, FOXP1, FOXP4-AS1, FOXRED1, FRG1HP, FRS2, FRYL, FSD1L, FTCD, FTSJ3, FTX, FUBP1, FUBP3,
FUS, FYRD1, FZD6, G2E3, G3BP2, GABPB1, GABPB1-AS1, GABRE, GADD45A, GAK, GALE, GALNS, GALNT10, GAS5, GATA2-AS1, GATAD1, GATAD2B, GATC, GATD1-DT, GCC2-AS1, GCDH, GCOM1, GDI1, GDI2, GET3,
GET4, GGA2, GGA3, GGCX, GGNBP2, GGT7, GIGYF2, GINS1, GIPC2, GK5, GLYCTK, GMDS, GMDS-DT, GMNN, GMPPA, GMPPB, GMPR2, GNB1, GNG7, GNPNAT1, GOLGA8B, GOLGB1, GOLPH3L, GOPC, GORASP1,
GOSR2, GPAT4, GPATCH8, GPBP1L1, GPC3, GPHRA, GPR162, GPRC5C, GPRC5D-AS1, GPS1, GPS2, GRAMD1A, GRB7, GREB1, GRINA, GRSF1, GSDMD, GSE1, GSEC, GSK3B, GTF2F2, GTF2IRD2B, GTF3C2-AS2, GTF3C5, GTPBP10,
GTPBP2, GTPBP6, GTSE1, GUK1, GUSB, GUSBP1, GUSBP11, GUSBP18, GXYLT2, H2AZ2, H6PD, HABP4, HAGH, HAPSTR1, HAUS4, HAUS5, HAUS6, HCG18, HDAC3, HDAC4, HDAC8, HDGF, HDHD2, HDHD3, HDLBP,
HEATR3, HELLS, HELZ, HERC4, HES4, HEXIM1, HEXIM2-AS1, HGS, HIBCH, HIF1AN, HIKESHI, HIRA, HIVEP2, HJURP, HLF, HMG20B, HMGB1, HMGB2, HMGCS1, HNF1A-AS1, HNF4A, HNF4A-AS1, HNRNPA3, HNRNPAB, HNRNPC,
HNRNPH1, HNRNPH3, HNRNPR, HNRNPUL2, HNRNPUL2-BSCL2, HOMEZ, HOOK1, HOOK2, HOOK3, HP1BP3, HPS1, HPS4, HS1BP3, HS2ST1, HS3ST3B1, HSCB, HSD17B1-AS1, HSD17B12, HSD17B4, HSD17B7, HSD17B7P2, HSD3B7, HSDL2, HSP90B1, HSPA14,
HSPE1-MOB4, HSPG2, HUWE1, HYCC1, IBTK, ICE1, ID2, IDI1, IFT20, IFT25, IFT74, IFT81, IFT88, IGF2, IGF2BP2, IGF2BP3, IKBIP, IKBKG, ILF3, ILRUN, IMMP1L, IMMP2L, INCENP, INO80E, INPP4A,
INPPL1, INS-IGF2, INSIG2, INTS1, INTS2, INTS6, INTS8, INVS, IP6K1, IP6K2, IPO13, IPO4, IPO8, IQGAP2, IQSEC1, IRAK1, IRF3, ISCA1, IST1, ISY1-RAB43, ITCH, ITFG2, ITGA1, ITGA2, ITPA,
ITPKA, ITPR2, ITPRID2, IWS1, JKAMP, JMJD1C, JMJD6, JPT2, JPX, JTB, JUNB, KANK1, KANSL3, KAT2A, KATNB1, KATNBL1, KAZN, KBTBD2, KCNG3, KCNQ1OT1, KCTD13, KCTD9, KDM2A, KDM3B, KDM4B,
KDM7A, KHDC4, KHK, KIAA0232, KIAA0319L, KIAA1586, KIF13B, KIF16B, KIF18A, KIF18B, KIF21A, KIF3B, KIZ, KLC4, KLF3, KLF6, KLHDC10, KLHL11, KLHL17, KLHL21, KLHL23, KLHL24, KLHL8, KLHL9, KMT2C,
KMT2E-AS1, KMT5B, KNOP1, KPNA4, KPNA6, KPTN, KRCC1, KRT10, KYAT1, KYAT3, KYNU, L3HYPDH, L3MBTL1, L3MBTL4, LACTB2, LAMA5, LAMB1, LAMTOR1, LARP4B, LARS1, LCLAT1, LCORL, LDAH, LDB1, LEMD1,
LEMD2, LETMD1, LGR4, LGR5, LIAS, LIME1, LIMK2, LIN54, LIN7C, LINC00174, LINC00355, LINC00511, LINC00680, LINC01118, LINC03009, LINC03011, LINC03034, LINC03037, LINS1, LMAN2L, LMBR1, LMTK1, LONP1, LPIN2, LPP,
LRCH3, LRIG1, LRIG2, LRPPRC, LRRC1, LRRC40, LRRC61, LRRC75B, LRRC8D, LRSAM1, LSM1, LSM14A, LSM8, LSS, LTBP3, LTO1, LUC7L, LUC7L3, LYRM4, LYSMD4, LZIC, LZTR1, LZTS2, MACF1, MACROD1,
MACROH2A1, MAD1L1, MAD2L1-DT, MAFF, MAFG, MAFK, MAGI1, MAGI2-AS3, MALAT1, MALT1, MAML2, MAN1B1, MAN2B1, MAN2C1, MANF, MAP2K4, MAP2K5, MAP2K7, MAP3K11, MAP3K13, MAP3K3, MAP4K3, MAP4K3-DT, MAP4K4, MAP4K5,
MAPK12, MAPK14, MAPK1IP1L, MAPK3, MAPK6, MAPKAP1, MARCHF3, MARCHF6, MARCHF7, MARF1, MARK2, MARK3, MARK4, MAST2, MASTL, MAT2A, MATCAP1, MATR3, MBD1, MBD2, MBD3, MBIP, MBNL1, MBNL2, MBNL3,
MCCC1, MCEE, MCM4, MCM7, MCM8, MCPH1-DT, MCU, MDM2, MECP2, MECR, MED1, MED16, MED25, MED4, MED8, MEGF6, MEGF8, MELTF, MEMO1, MEPCE, METTL13, METTL17, METTL3, METTL4, METTL8,
METTL9, MFAP3, MGME1, MGMT, MHENCR, MIA2, MIB2, MICALL2, MICOS10, MICOS10-NBL1, MICU2, MIR1292, MIR130AHG, MIR17HG, MIR194-2HG, MIR210HG, MIR34AHG, MIR3652, MIR4444-1, MIR4651, MIR4707, MIR5001, MIR5703, MIR6125, MIR670HG,
MIR7706, MIR924HG, MIRLET7A1HG, MIS12, MIS18BP1, MITD1, MIX23, MKI67, MKNK1, MKNK2, MLEC, MLLT1, MLLT10, MLXIPL, MMAB, MMADHC-DT, MMS19, MMS22L, MNMIP1, MOB1A, MOB4, MOGS, MORF4L1, MORF4L2, MOSMO,
MOSPD3, MPHOSPH9, MRFAP1L2, MRI1, MRPL1, MRPL15, MRPL46, MRPS15, MRPS21, MRPS25, MRPS34, MRS2, MRTFA, MRTFB, MSANTD4, MSANTD7, MSH2, MSH5, MSH5-SAPCD1, MSH6, MSI2, MSMO1, MTA2, MTCL2, MTERF3,
MTERF4, MTF1, MTFMT, MTG1, MTG2, MTIF2, MTMR14, MTMR3, MTMR4, MTOR, MTRF1, MTRR, MTSS1, MTX1, MTX2, MUL1, MVB12A, MVD, MXD3, MXD4, MYBBP1A, MYEF2, MYH10, MYL5, MYLIP,
MYSM1, MZF1-AS1, N4BP1, NAA15, NAA35, NAA40, NAA60, NAB1, NACC2, NADK, NAP1L1, NAP1L4, NAPG, NARF, NARF-AS2, NAT9, NAV2, NBEAL1, NBEAL2, NBL1, NBPF1, NBR2, NCAPG, NCBP3, NCKAP1,
NCOA2, NCOA5, NCR3LG1, NDRG2, NDST2, NDUFA10, NDUFA8, NDUFAF6, NDUFAF8, NDUFB1, NDUFS1, NDUFV2, NDUFV3, NEAT1, NECAB3, NEDD4, NEDD4L, NEK1, NEK7, NEK9, NELFB, NELFE, NEMF, NEMP1, NEU1,
NEU4, NEURL2, NEURL4, NFAT5, NFATC2IP, NFATC3, NFE2L2, NFIA, NFKBIZ, NFRKB, NFX1, NFXL1, NFYA, NFYC, NGDN, NGEF, NHSL1, NIBAN2, NIN, NIPA1, NKD1, NKTR, NME4, NMNAT1, NMT2,
NOC2L, NOL10, NOL4L, NOP56, NOP58, NOTUM, NPAS2, NPLOC4, NPM1, NR0B2, NR6A1, NRBP2, NRDC, NREP, NRIP1, NRSN2-AS1, NSMCE1, NSMCE2, NSUN2, NSUN5, NT5C, NT5C2, NT5C3B, NT5DC2, NUBPL,
NUCKS1, NUDT13, NUFIP2, NUMA1, NUMB, NUP107, NUP153, NUP188, NUP50, NUP50-DT, NUP58, NUP85, NUS1, NXF1, NXT1, OAF, OAZ1, OBSL1, ODR4, OGA, OGDH, OGFOD3, OGG1, OGT, OPA1,
ORC2, ORC4, ORC5, ORC6, ORMDL1, ORMDL2, OSBPL10, OSBPL2, OSBPL3, OSBPL7, OSBPL9, OSGEP, OTUB1, OXA1L, OXLD1, OXNAD1, OXSR1, P2RX4, P2RX5-TAX1BP3, P3H3, PAAF1, PABPN1, PACRGL, PACSIN2, PALB2,
PALS1, PAM16, PANK1, PANK2, PARD3, PARL, PARN, PARP4, PAXIP1, PAXIP1-DT, PCBP1-AS1, PCCA, PCED1A, PCF11, PCGF2, PCGF3, PCGF3-AS1, PCID2, PCMTD1, PCYT2, PDAP1, PDCD10, PDCD2, PDCD6P1, PDE3B,
PDE4D, PDE6D, PDE8A, PDIA4, PDIA5, PDPK1, PDPR2P, PDS5B, PDSS2, PDXDC1, PECR, PEDS1, PEG3, PELO, PEMT, PEX10, PEX13, PEX14, PEX6, PFDN6, PFKL, PGAP3, PGAP6, PGP, PGS1,
PHACTR4, PHAF1, PHC3, PHF10, PHF23, PHKG2, PHLDA1, PHLDB2, PHLPP2, PHOSPHO2, PHYKPL, PICALM, PIF1, PIGF, PIGN, PIGP, PIGZ, PIK3C2A, PIK3CB, PIM1, PITHD1, PKD1P6, PKD1P6-NPIPP1, PKDCC, PKMYT1,
PKN2, PKNOX1, PKP4, PLCB1, PLCG1, PLCXD1, PLCXD2, PLD5P1, PLEC, PLEKHA1, PLPP3, PLSCR1, PLXNA3, PLXNB1, PMS1, PMS2, PNKP, PNN, PNPLA2, PNPLA3, PNPO, PNPT1, PNRC2, POFUT3, POGLUT1,
POLB, POLD3, POLDIP2, POLDIP3, POLE, POLH, POLI, POLL, POLQ, POLR2A, POLR2H, POLR2J4, POLR2M, POLR3C, POLR3E, POLR3F, POM121, POR, POU2AF3, PPA2, PPARA, PPARD, PPAT, PPFIBP1, PPHLN1,
PPIA, PPID, PPIG, PPM1B, PPP1CB, PPP1CC, PPP1R10, PPP1R12B, PPP1R12C, PPP1R13B, PPP1R21, PPP1R35, PPP1R37, PPP1R3E, PPP2CB, PPP2R2A, PPP2R5D, PPP2R5E, PPP3CA, PPP3R1, PPP4R2, PPP4R3B, PPP4R3B-DT, PPP6R1, PPP6R2,
PPP6R3, PPRC1, PRC1, PRDM10, PRDM4, PREB, PRELID2, PRELID3A, PRIM2, PRIMPOL, PRKACB-DT, PRKCA, PRKD3, PRKRA, PRKRIP1, PRMT1, PRMT3, PRMT5, PRMT7, PROC, PRODH2, PRP4K, PRPF38B, PRPF39, PRR14L,
PRR5, PRRC2B, PRUNE1, PRXL2A, PSEN1, PSMA3-AS1, PSMC3IP, PSMD5, PSME2, PSME3IP1, PSME4, PSMG4, PSPH, PSRC1, PTP4A1, PTP4A3, PTPDC1, PTPN1, PTPN12, PTPN23, PTPRH, PUM1, PUM2, PURA, PURPL,
PUS1, PUS7, PVR, PVT1, PWWP2A, PWWP3A, PYCR1, PYCR2, QKI, QSOX2, QTGAL, QTMAN, QTRT1, R3HDM1, RAB10, RAB11FIP3, RAB14, RAB17, RAB22A, RAB24, RAB2A, RAB30-DT, RAB3D, RAB40C, RAB43,
RAB5B, RAB5IF, RABEP1, RABEPK, RABGAP1, RABGAP1L, RABGGTA, RABGGTB, RACGAP1, RAD17, RAD9A, RAE1, RAI14, RALBP1, RALGAPB, RALGPS2, RALY, RANBP1, RANBP3, RANGAP1, RAP1GAP2, RAPGEF1, RAPGEF5, RARRES2, RARS2,
RBBP6, RBBP7, RBFA, RBL1, RBM10, RBM12, RBM12B, RBM14, RBM14-RBM4, RBM15B, RBM25, RBM26, RBM27, RBM33, RBM39, RBM5, RBM6, RBMXL1, RC3H2, RCC1, RCCD1, RCHY1, RCOR1, RDH11, RECQL4,
REEP5, REL, RER1, RERE, RETREG3, REV1, REV3L, RFC2, RFC3, RFC5, RGS3, RGS5, RHBDD3, RHBDF2, RHBG, RHNO1, RHOT2, RIC1, RIC8B, RICTOR, RIDA, RIF1, RINT1, RIOK1, RLF,
RMDN3, RMI1, RMND1, RMND5B, RMP64, RNASET2, RNF10, RNF103-CHMP3, RNF11, RNF121, RNF126, RNF146, RNF169, RNF170, RNF19A, RNF207, RNF216, RNF220, RNF31, RNF4, RNF43, RNF8, RNGTT, RNU6-9, RNU7-1,
ROBO1, ROCK2, RORA, RP9, RP9P, RPA1, RPAIN, RPE, RPL10A, RPL10P16, RPL11, RPL13, RPL13A, RPL17, RPL17-C18orf32, RPL22, RPL22L1, RPL28, RPL32, RPL35A, RPL37A, RPL4, RPL6, RPLP0, RPRD1A,
RPRD2, RPS14, RPS18, RPS21-DT, RPS6KA1, RPS6KA3, RPS8, RPSA, RPUSD3, RPUSD4, RRAGB, RRBP1, RRM2, RRP1, RRP1B, RRP8, RSBN1, RSF1, RSL1D1-DT, RSPRY1, RSRC2, RSRP1, RTEL1, RTF1, RTKN,
RUFY1, RUNDC1, RUNX1, RUSF1, RXRA, S100PBP, SACM1L, SAFB, SAMD10, SAMD4B, SAMD8, SANBR, SAP130, SAP30BP, SAP30L-AS1, SARDH, SARNP, SARS2, SART3, SASH1, SAT1, SBF1, SBNO2, SCAF11, SCAF4,
SCAF8, SCAI, SCARNA17, SCFD1, SCLY, SCML1, SCN9A, SCRN1, SCRN2, SCYL2, SCYL3, SDC1, SDCBP2-AS1, SDHAF1, SDHAP1, SDHAP3, SDHC, SDR39U1, SEC14L1, SEC24B, SEC31A, SECTM1, SEMA4B, SEMA4G, SENP3-EIF4A1,
SENP5, SENP6, SENP7, SEPSECS, SEPTIN10, SEPTIN2, SEPTIN7, SEPTIN9, SERGEF, SESTD1, SETD3, SETD5, SETX, SF1, SF3B1, SFI1, SFMBT1, SFSWAP, SFT2D1, SFXN2, SFXN5, SGCE, SGK2, SGMS1, SGSM2,
SH2B1, SH3BP2, SH3BP4, SH3D19, SH3GLB2, SH3PXD2A, SH3RF1, SHANK3, SHC1, SHLD2, SHMT1, SHOC2, SHROOM1, SIAH1, SIKE1, SIPA1L1, SIRT5, SIRT6, SIX5, SKI, SKIC3, SKP2, SLC11A2, SLC12A4, SLC13A3,
SLC16A3, SLC17A9, SLC18B1, SLC19A1, SLC20A2, SLC22A3, SLC22A31, SLC23A2, SLC25A17, SLC25A19, SLC25A29, SLC25A30, SLC25A33, SLC25A39, SLC25A4, SLC26A1, SLC26A11, SLC27A1, SLC27A5, SLC2A9, SLC30A10, SLC30A7, SLC35A1, SLC35A3, SLC35B1,
SLC35D1, SLC35D2, SLC35D4, SLC35H1, SLC36A4, SLC37A3, SLC37A4, SLC38A4-AS1, SLC39A10, SLC39A11, SLC47A1, SLC4A7, SLC5A6, SLC7A6, SLC9A1, SLC9A3-AS1, SLC9A8, SLC9B2, SLCO4A1, SLF1, SLF2, SLIRP, SLK, SLTM, SLX4IP,
SMAD3-DT, SMAP2, SMARCB1, SMARCC1, SMC3, SMC4, SMC5, SMC6, SMG6, SMG7, SMIM12, SMIM15, SMTN, SMUG1, SNAI3-AS1, SNF8, SNHG11, SNHG19, SNHG20, SNHG21, SNHG22, SNHG25, SNHG26, SNHG29, SNHG3,
SNHG32, SNHG4, SNHG5, SNHG6, SNHG7, SNHG8, SNORD3B-1, SNRK, SNRNP27, SNRNP40, SNRNP48, SNTB1, SNU13, SNX10, SNX22, SNX27, SNX4, SNX6, SNX8, SOCS1, SOCS4, SOCS5, SOD2, SORBS1, SORBS2,
SOX5, SPAG16, SPAG9, SPATS2, SPATS2L, SPC24, SPC25, SPECC1L, SPECC1L-ADORA2A, SPEN, SPG21, SPG7, SPHK1, SPIN1, SPINDOC, SPIRE2, SPOPL, SPOPL-DT, SPPL2B, SPRED2, SPRY1, SPRYD4, SQSTM1, SRCAP, SREBF1,
SREK1, SREK1IP1, SRGAP3, SRP54-AS1, SRPK1, SRPK2, SRRM1, SRRT, SRSF1, SRSF10, SRSF11, SRSF2, SRSF4, SRSF5, SRSF6, SRSF7, SS18, SS18L1, SSBP1, SSC4D, SSH3, SSR4, SSUH2, SSX2IP, ST3GAL1,
STAG1, STAG3L5P-PVRIG2P-PILRB, STAM2, STAMBP, STARD13, STARD9, STAT2, STAT5B, STAT6, STAU2, STC2, STIL, STIM2, STK11IP, STK16, STK25, STK32C, STK38L, STK39, STK4, STK40, STRBP, STRIP1, STX16, STX17,
STX18, STX4, STX5, STX6, STXBP3, STXBP6, STYX, SUDS3, SUGP1, SUGP2, SULT1A1, SULT1A2, SUN1, SUPT16H, SUPT20H, SUPT6H, SUSD1, SWAP70, SYAP1, SYN3, SYNCRIP, SYNE4, SYNJ2, SYVN1, TAB2,
TAB3, TACC2, TAF1B, TAF1D, TAF4, TAF6, TAF9, TAFA5, TANC1, TANK, TAOK1, TAOK2, TAOK3, TAPT1, TAPT1-AS1, TARDBP, TASOR, TASOR2, TASP1, TATDN1, TAX1BP1, TAX1BP3, TBC1D17, TBC1D20, TBC1D22B,
TBC1D5, TBC1D8B, TBCEL, TBCEL-TECTA, TBCK, TBK1, TBL1XR1, TBL2, TBX2-AS1, TCAF1, TCEA2, TCERG1, TCIRG1, TCOF1, TDG, TDP1, TDP2, TDRD3, TECR, TENT2, TEPSIN, TFCP2, TFDP2, TFE3, TGFBR1,
TGFBR3, TGIF1, TGIF2-RAB5IF, THAP9-AS1, THOC1, THOC2, THOP1, THRAP3, THUMPD3-AS1, TIA1, TIGD1, TIMM10B, TJAP1, TJP1, TK2, TLCD5, TLN2, TM7SF3, TM9SF4, TMA16, TMC6, TMCO6, TMEM120B, TMEM126B, TMEM128,
TMEM132A, TMEM135, TMEM147, TMEM147-AS1, TMEM150A, TMEM161B, TMEM161B-DT, TMEM165, TMEM177, TMEM181, TMEM184A, TMEM184C, TMEM205, TMEM214, TMEM230, TMEM237, TMEM245, TMEM256, TMEM256-PLSCR3, TMEM37, TMEM38B, TMEM41B, TMEM45B, TMEM72-AS1, TMEM8B,
TMEM9, TMEM94, TMF1, TMX3, TNFAIP3, TNFRSF19, TNPO1, TNRC18, TNRC6B, TOB2, TOP3B, TOPORS, TOR1AIP1, TOR1AIP2, TOX3, TOX4, TP53I3, TPCN2, TPTEP2-CSNK1E, TRA2A, TRA2B, TRAK1, TRAK2, TRAPPC14, TRIM13,
TRIM16, TRIM24, TRIM41, TRIM65, TRIP10, TRIP11, TRIP12, TRIQK, TRIT1, TRMO, TRMT11, TRMT6, TRNAU1AP, TRNP1, TRPM4, TRPM7, TRRAP, TSC2, TSG101, TSGA10, TSPAN14, TSPAN31, TSPAN4, TSPAN9, TST,
TTC19, TTC21B, TTC28, TTC39B, TTLL5, TTYH3, TUBG2, TULP3, TULP4, TXLNA, TXLNGY, TXNDC11, TYK2, TYW3, U2SURP, UBA1, UBA6, UBALD1, UBAP2, UBAP2L, UBC, UBE2D2, UBE2D3, UBE2E1, UBE2F,
UBE2F-SCLY, UBE2G2, UBE2H, UBE2K, UBE2Q1, UBE2W, UBOX5, UBP1, UBQLN1, UBR1, UBR3, UBTD2, UBXN4, UCK1, UCKL1, UGDH, UGP2, UHRF1, UHRF2, UICLM, ULK1, UMAD1, UMPS, UNC13D, UNC50,
UNC93B1, UNK, UNKL, UPF1, UPF2, UPF3B, UQCC1, UQCRB, UQCRC2, URGCP, URI1, URM1, UROS, USF1, USF3, USO1, USP10, USP12, USP15, USP16, USP21, USP3, USP32, USP34-DT, USP37,
USP39, USP53, USP6NL, USP8, USPL1, UTP3, UTP4, UVSSA, UXS1, UXT, VAC14, VAMP1, VAPA, VAPB, VARS2, VASN, VAV2, VCPIP1, VEGFA, VEZF1, VEZT, VKORC1L1, VMP1, VPS13A, VPS13B,
VPS13C, VPS26A, VPS36, VPS39, VPS45, VPS52, VTA1, VTI1B, WAC, WAPL, WARS2-AS1, WASF1, WASHC2A, WASHC3, WASHC4, WBP4, WDFY2, WDR11, WDR26, WDR27, WDR33, WDR59, WDR6, WDR62, WDR73,
WDR75, WDR77, WIPF2, WNK1, WRAP73, WRN, WSB1, WTAP, WWP1, WWTR1, XPO1, XPO6, XPO7, XPR1, XRCC1, XRCC2, XRN2, XXYLT1, XYLB, YAP1, YARS2, YEATS4, YES1, YIPF6, YJU2B,
YTHDC1, YTHDF3, YWHAH, YWHAQ, YY1AP1, ZBED8, ZBTB1, ZBTB10, ZBTB20, ZBTB35, ZBTB7A, ZC3H14, ZC3H15, ZC3H8, ZC3HC1, ZCCHC17, ZCCHC8, ZDHHC6, ZDHHC7, ZFAND2B, ZFAND5, ZFAS1, ZFC3H1, ZFHX3, ZFP30,
ZFP36L1, ZFP36L2, ZFP90, ZFP91, ZFP91-CNTF, ZFPM1, ZFX, ZFYVE16, ZFYVE19, ZGPAT, ZIM2, ZKSCAN2-DT, ZKSCAN7, ZKSCAN8, ZMYM1, ZMYM2, ZNF101, ZNF106, ZNF117, ZNF12, ZNF121, ZNF133, ZNF134, ZNF142, ZNF143,
ZNF143-AS1, ZNF146, ZNF169, ZNF181, ZNF189, ZNF202, ZNF217, ZNF232, ZNF236, ZNF24, ZNF248, ZNF251, ZNF253, ZNF26, ZNF267, ZNF277, ZNF292, ZNF3, ZNF326, ZNF331, ZNF334, ZNF335, ZNF337, ZNF367, ZNF37A,
ZNF37BP, ZNF382, ZNF384, ZNF425, ZNF431, ZNF44, ZNF451, ZNF507, ZNF512, ZNF512B, ZNF513, ZNF516, ZNF518A, ZNF519, ZNF529, ZNF543, ZNF544, ZNF550, ZNF551, ZNF552, ZNF556, ZNF561, ZNF561-AS1, ZNF562, ZNF564,
ZNF580, ZNF584-DT, ZNF592, ZNF606, ZNF609, ZNF623, ZNF627, ZNF629, ZNF638, ZNF644, ZNF654, ZNF655, ZNF672, ZNF680, ZNF689, ZNF69, ZNF692, ZNF7, ZNF700, ZNF710, ZNF714, ZNF740, ZNF767P, ZNF776, ZNF780B,
ZNF782, ZNF786, ZNF789, ZNF791, ZNF8, ZNF8-ERVK3-1, ZNF875, ZNF91, ZNG1E, ZNRF3, ZPR1, ZSCAN12, ZSCAN29, ZZZ3
